# Congenital glaucoma ORPHA:98976

Organism: Homo sapiens
Source: Enrichr library Orphanet Augmented 2021
Set type: genes associated with a disease
Resource: http://www.orphadata.org/

Genes (104):
ABI3BP ACTA2 ACVRL1 ADAM33 ADAMTS5 ADGRL4 ANGPTL2 BGN C1QTNF5 C1R C1S CAVIN1 CCDC80 CCN2 CCN4 CDH11 CLEC14A CLEC3B COL12A1 COL15A1 COL1A1 COL1A2 COL3A1 COL4A1 COL5A2
COL6A3 COPZ2 COX7A1 CRYAB CXCL12 CYBRD1 CYP1B1 DAB2 DCN DDR2 DPT EDNRA EFEMP1 EFEMP2 EHD2 EMP1 EPAS1 FAP FBLN2 FBLN5 FBN1 FIBIN FMOD FNDC1 FSTL1
HSPB2 HSPB6 HSPB7 HTRA1 HTRA3 IGFBP7 IL1R1 ISLR ITGBL1 LAMA2 LAMA4 LHFPL6 LMOD1 LTBP2 LUM MAMDC2 MEDAG MEOX2 MFAP4 MFAP5 MMP2 MRGPRF MXRA5 MYL9 MYOC
NNMT NRP1 OLFML2B OLFML3 PAMR1 PDGFRA PDGFRB PLAC9 PLPP3 PLSCR4 PODN POSTN PRRX1 ROBO4 SOD3 SPARC SRPX2 SSC5D SSPN SULF1 SVEP1 SYNC SYNPO2 TAGLN TEK
THBS2 TIMP3 TNS1 TNS2
